# mitochondrial DNA depletion syndrome-21

Organism: Drosophila melanogaster
Source: Alliance of Genome Resources disease annotations
Evidence codes: IEA electronic annotation

A mitochondrial DNA depletion syndrome that is characterized by ptosis, ophthalmoparesis, and myopathic limb weakness, as well as variable hepatopathy and altered T-lymphocyte profiles and that has material basis in homozygous or compound heterozygous mutation in the GUK1 gene, which encodes guanylate kinase-1, on chromosome 1q42.

Associated genes (1):
- CG11811 (uncharacterized protein): implicated via orthology, IEA based on GUK1 (Hsa)

Identifier: DOID:0051029
Synonyms: MTDPS21
Parent terms: is a mitochondrial DNA depletion syndrome
